Phenotype: Lafora bodies
Species: Homo sapiens
Database: Human Phenotype Ontology gene annotations
Description: An intraneuronal inclusion body composed of acid mucopolysaccharides.
Identifier: HP:0100318
Parent terms: is a Cerebral inclusion bodies

Genes with this phenotype in their diseases (3):
- EPM2A (EPM2A glucan phosphatase, laforin): myoclonic epilepsy of Lafora 1 (OMIM:254780); Lafora disease (ORPHA:501, obligate)
- PRDM8 (PR/SET domain 8): PRDM8-related progressive myoclonus epilepsy (ORPHA:324290, very frequent); early-onset Lafora body disease (OMIM:616640)
- NHLRC1 (NHL repeat containing E3 ubiquitin protein ligase 1): Lafora disease (ORPHA:501, obligate); Lafora disease 2 (OMIM:620681, 4/4)
